Organism: Homo sapiens
Source: miEAA, NPInter precursor

microRNAs (2):
hsa-mir-421, hsa-mir-411

microRNA set: PPP1R42
